Regulation of Actin Cytoskeleton(Mus musculus)
Mus musculus (genes given as human orthologs), Harmonizome dataset WikiPathways Pathways 2014

Link: http://www.wikipathways.org/instance/WP523_r71326
Set type: pathway

Genes (148):
- SSH1 (slingshot protein phosphatase 1)
- ACTG1 (actin gamma 1)
- PXN (paxillin)
- RAF1 (Raf-1 proto-oncogene, serine/threonine kinase)
- PAK2 (p21 (RAC1) activated kinase 2)
- BAIAP2 (BAR/IMD domain containing adaptor protein 2)
- CSK (C-terminal Src kinase)
- WASF1 (WASP family member 1)
- PIK3C2A (phosphatidylinositol-4-phosphate 3-kinase catalytic subunit type 2 alpha)
- APC (APC regulator of Wnt signaling pathway)
- IQGAP1 (IQ motif containing GTPase activating protein 1)
- BRK1 (BRICK1 subunit of SCAR/WAVE actin nucleating complex)
- CHRM5 (cholinergic receptor muscarinic 5)
- FGFR1 (fibroblast growth factor receptor 1)
- PIP5K1A (phosphatidylinositol-4-phosphate 5-kinase type 1 alpha)
- PAK3 (p21 (RAC1) activated kinase 3)
- ARHGEF7 (Rho guanine nucleotide exchange factor 7)
- CFL1 (cofilin 1)
- EGFR (epidermal growth factor receptor)
- FGD1 (FYVE, RhoGEF and PH domain containing 1)
- PIK3R4 (phosphoinositide-3-kinase regulatory subunit 4)
- EGF (epidermal growth factor)
- LIMK1 (LIM domain kinase 1)
- INS (insulin)
- ENAH (ENAH actin regulator)
- SSH3 (slingshot protein phosphatase 3)
- BDKRB1 (bradykinin receptor B1)
- BCAR1 (BCAR1 scaffold protein, Cas family member)
- PIK3CD (phosphatidylinositol-4,5-bisphosphate 3-kinase catalytic subunit delta)
- RRAS2 (RAS related 2)
- GIT1 (GIT ArfGAP 1)
- ARHGAP35 (Rho GTPase activating protein 35)
- ITGA1 (integrin subunit alpha 1)
- CHRM4 (cholinergic receptor muscarinic 4)
- MAP2K2 (mitogen-activated protein kinase kinase 2)
- WASF2 (WASP family member 2)
- PIP5K1B (phosphatidylinositol-4-phosphate 5-kinase type 1 beta)
- MYL1 (myosin light chain 1)
- PDGFA (platelet derived growth factor subunit A)
- MYLK (myosin light chain kinase)
- CFL2 (cofilin 2)
- MAP2K1 (mitogen-activated protein kinase kinase 1)
- CHRM2 (cholinergic receptor muscarinic 2)
- PAK1 (p21 (RAC1) activated kinase 1)
- GNA12 (G protein subunit alpha 12)
- PIK3CG (phosphatidylinositol-4,5-bisphosphate 3-kinase catalytic subunit gamma)
- FGFR3 (fibroblast growth factor receptor 3)
- RHOA (ras homolog family member A)
- DOCK1 (dedicator of cytokinesis 1)
- BDKRB2 (bradykinin receptor B2)
- MYH10 (myosin heavy chain 10)
- CHRM1 (cholinergic receptor muscarinic 1)
- PIK3R1 (phosphoinositide-3-kinase regulatory subunit 1)
- PIP4K2B (phosphatidylinositol-5-phosphate 4-kinase type 2 beta)
- FGF12 (fibroblast growth factor 12)
- PDGFRB (platelet derived growth factor receptor beta)
- FGF6 (fibroblast growth factor 6)
- FGF7 (fibroblast growth factor 7)
- WAS (WASP actin nucleation promoting factor)
- MOS (MOS proto-oncogene, serine/threonine kinase)
- FGF18 (fibroblast growth factor 18)
- KRAS (KRas proto-oncogene, GTPase)
- VAV1 (vav guanine nucleotide exchange factor 1)
- MAPK1 (mitogen-activated protein kinase 1)
- PAK6 (p21 (RAC1) activated kinase 6)
- PPP1R12A (protein phosphatase 1 regulatory subunit 12A)
- SOS2 (SOS Ras/Rho guanine nucleotide exchange factor 2)
- MAPK6 (mitogen-activated protein kinase 6)
- FGF8 (fibroblast growth factor 8)
- VCL (vinculin)
- ARPC5 (actin related protein 2/3 complex subunit 5)
- RASSF7 (Ras association domain family member 7)
- PDGFB (platelet derived growth factor subunit B)
- FGF10 (fibroblast growth factor 10)
- PAK4 (p21 (RAC1) activated kinase 4)
- RAC2 (Rac family small GTPase 2)
- GNA13 (G protein subunit alpha 13)
- PDGFRA (platelet derived growth factor receptor alpha)
- PIK3C2B (phosphatidylinositol-4-phosphate 3-kinase catalytic subunit type 2 beta)
- PIK3R5 (phosphoinositide-3-kinase regulatory subunit 5)
- ABI2 (abl interactor 2)
- ARHGEF6 (Rac/Cdc42 guanine nucleotide exchange factor 6)
- SOS1 (SOS Ras/Rac guanine nucleotide exchange factor 1)
- BRAF (B-Raf proto-oncogene, serine/threonine kinase)
- FGF3 (fibroblast growth factor 3)
- FN1 (fibronectin 1)
- RAC1 (Rac family small GTPase 1)
- MAPK3 (mitogen-activated protein kinase 3)
- ROCK2 (Rho associated coiled-coil containing protein kinase 2)
- FGF1 (fibroblast growth factor 1)
- PIK3R2 (phosphoinositide-3-kinase regulatory subunit 2)
- PIP5K1C (phosphatidylinositol-4-phosphate 5-kinase type 1 gamma)
- PIK3C2G (phosphatidylinositol-4-phosphate 3-kinase catalytic subunit type 2 gamma)
- ACTN1 (actinin alpha 1)
- FGF21 (fibroblast growth factor 21)
- RRAS (RAS related)
- SLC9A1 (solute carrier family 9 member A1)
- ARHGEF4 (Rho guanine nucleotide exchange factor 4)
- FGF4 (fibroblast growth factor 4)
- FGF19 (fibroblast growth factor 19)
- FGF11 (fibroblast growth factor 11)
- NRAS (NRAS proto-oncogene, GTPase)
- VIL1 (villin 1)
- EZR (ezrin)
- GSN (gelsolin)
- PAK5 (p21 (RAC1) activated kinase 5)
- F2 (coagulation factor II, thrombin)
- MYL3 (myosin light chain 3)
- APC2 (APC regulator of Wnt signaling pathway 2)
- NCKAP1 (NCK associated protein 1)
- FGF16 (fibroblast growth factor 16)
- DIAPH3 (diaphanous related formin 3)
- GNG12 (G protein subunit gamma 12)
- DIAPH1 (diaphanous related formin 1)
- ARHGEF1 (Rho guanine nucleotide exchange factor 1)
- F2R (coagulation factor II thrombin receptor)
- CYFIP2 (cytoplasmic FMR1 interacting protein 2)
- PIP5KL1 (phosphatidylinositol-4-phosphate 5-kinase like 1)
- FGF13 (fibroblast growth factor 13)
- ACTB (actin beta)
- PFN1 (profilin 1)
- PIK3C3 (phosphatidylinositol 3-kinase catalytic subunit type 3)
- FGF22 (fibroblast growth factor 22)
- RAC3 (Rac family small GTPase 3)
- CRK (CRK proto-oncogene, adaptor protein)
- MAPK4 (mitogen-activated protein kinase 4)
- FGFR4 (fibroblast growth factor receptor 4)
- PIK3R3 (phosphoinositide-3-kinase regulatory subunit 3)
- SSH2 (slingshot protein phosphatase 2)
- RDX (radixin)
- MRAS (muscle RAS oncogene homolog)
- MSN (moesin)
- PIK3CB (phosphatidylinositol-4,5-bisphosphate 3-kinase catalytic subunit beta)
- FGF9 (fibroblast growth factor 9)
- CD14 (CD14 molecule)
- PIP4K2C (phosphatidylinositol-5-phosphate 4-kinase type 2 gamma)
- PTK2 (protein tyrosine kinase 2)
- FGF5 (fibroblast growth factor 5)
- FGF14 (fibroblast growth factor 14)
- CHRM3 (cholinergic receptor muscarinic 3)
- FGF23 (fibroblast growth factor 23)
- FGF17 (fibroblast growth factor 17)
- FGF20 (fibroblast growth factor 20)
- ROCK1 (Rho associated coiled-coil containing protein kinase 1)
- PIP4K2A (phosphatidylinositol-5-phosphate 4-kinase type 2 alpha)
- PIK3CA (phosphatidylinositol-4,5-bisphosphate 3-kinase catalytic subunit alpha)
- FGFR2 (fibroblast growth factor receptor 2)
- FGF2 (fibroblast growth factor 2)
